Organism: Homo sapiens
Source: Harmonizome dataset COMPARTMENTS Text-mining Protein Localization Evidence Scores
Set type: cellular component
Association: protein-cellular component associations from automated text-mining of biomedical literature
Measurement: association by text-mining

Genes (67):
- APOBEC3G (apolipoprotein B mRNA editing enzyme catalytic subunit 3G)
- APOBEC2 (apolipoprotein B mRNA editing enzyme catalytic subunit 2)
- AICDA (activation induced cytidine deaminase)
- CDA (cytidine deaminase)
- APOBEC3B (apolipoprotein B mRNA editing enzyme catalytic subunit 3B)
- APOBEC3A (apolipoprotein B mRNA editing enzyme catalytic subunit 3A)
- APOBEC3C (apolipoprotein B mRNA editing enzyme catalytic subunit 3C)
- APOB (apolipoprotein B)
- TDG (thymine DNA glycosylase)
- APOBEC4 (apolipoprotein B mRNA editing enzyme catalytic polypeptide like 4)
- TRIM5 (tripartite motif containing 5)
- MBD4 (methyl-CpG binding domain 4, DNA glycosylase)
- UNG (uracil DNA glycosylase)
- KHSRP (KH-type splicing regulatory protein)
- APOBEC3F (apolipoprotein B mRNA editing enzyme catalytic subunit 3F)
- APOBEC1 (apolipoprotein B mRNA editing enzyme catalytic subunit 1)
- APOBEC3D (apolipoprotein B mRNA editing enzyme catalytic subunit 3D)
- CBFB (core-binding factor subunit beta)
- A1CF (APOBEC1 complementation factor)
- APOBEC3H (apolipoprotein B mRNA editing enzyme catalytic subunit 3H)
- BST2 (bone marrow stromal cell antigen 2)
- PARD3B (par-3 family cell polarity regulator beta)
- DND1 (DND microRNA-mediated repression inhibitor 1)
- ADAR (adenosine deaminase RNA specific)
- POU6F2 (POU class 6 homeobox 2)
- CUL5 (cullin 5)
- SAMHD1 (SAM and HD domain containing deoxynucleoside triphosphate triphosphohydrolase 1)
- POLE (DNA polymerase epsilon, catalytic subunit)
- DNAJB11 (DnaJ heat shock protein family (Hsp40) member B11)
- LDLR (low density lipoprotein receptor)
- MIR25 (microRNA 25)
- CTDSPL (CTD small phosphatase like)
- MIR10B (microRNA 10b)
- TET3 (tet methylcytosine dioxygenase 3)
- CELF2 (CUGBP Elav-like family member 2)
- ELOB (elongin B)
- DDX21 (DExD-box helicase 21)
- BAG4 (BAG cochaperone 4)
- TOPORS (TOP1 binding arginine/serine rich protein, E3 ubiquitin ligase)
- CD4 (CD4 molecule)
- ARHGAP4 (Rho GTPase activating protein 4)
- MRI1 (methylthioribose-1-phosphate isomerase 1)
- TET1 (tet methylcytosine dioxygenase 1)
- PIK3CA (phosphatidylinositol-4,5-bisphosphate 3-kinase catalytic subunit alpha)
- PNMA1 (PNMA family member 1)
- IFNA1 (interferon alpha 1)
- TET2 (tet methylcytosine dioxygenase 2)
- KDM6A (lysine demethylase 6A)
- PPIA (peptidylprolyl isomerase A)
- CYP7A1 (cytochrome P450 family 7 subfamily A member 1)
- CXCR5 (C-X-C motif chemokine receptor 5)
- NAT1 (N-acetyltransferase 1)
- IRF5 (interferon regulatory factor 5)
- IL32 (interleukin 32)
- LPA (lipoprotein(a))
- CD248 (CD248 molecule)
- REV1 (REV1 DNA directed polymerase)
- CCR5 (C-C motif chemokine receptor 5)
- NMT1 (N-myristoyltransferase 1)
- SMUG1 (single-strand-selective monofunctional uracil-DNA glycosylase 1)
- ELOC (elongin C)
- PROCR (protein C receptor)
- APOE (apolipoprotein E)
- DGAT1 (diacylglycerol O-acyltransferase 1)
- CETP (cholesteryl ester transfer protein)
- TCHH (trichohyalin)
- STAT4 (signal transducer and activator of transcription 4)

Set: apolipoprotein b mrna editing enzyme complex
Protein complex that mediates editing of the mRNA encoding apolipoprotein B; catalyzes the deamination of C to U (residue 6666 in the human mRNA). Contains a catalytic subunit, APOBEC-1, and other proteins (e.g. human ASP; rat ASP and KSRP). (Gene Ontology, GO_0030895)
